ADRBK1
Homo sapiens, Harmonizome dataset PhosphoSitePlus Substrates of Kinases

adrenergic, beta, receptor kinase 1. The product of this gene phosphorylates the beta-2-adrenergic receptor and appears to mediate agonist-specific desensitization observed at high agonist concentrations. This protein is an ubiquitous cytosolic enzyme that specifically phosphorylates the activated form of the beta-adrenergic and related G-protein-coupled receptors. Abnormal coupling of beta-adrenergic receptor to G protein is involved in the pathogenesis of the failing heart. [provided by RefSeq, Jul 2008] (NCBI Entrez Gene Database, 156)

Link: http://www.ncbi.nlm.nih.gov/gene/156
Set type: kinase
Association: substrate-kinase associations from low-throughput or high-throughput phosphoproteomics data
Measurement: association by data aggregation

Genes (21):
CLTB, SNCA, IGF1R, HRH1, MAPK14, ADRB2, CHRM2, RDX, TUBB3, EZR, TBXA2R, MSN, SMAD2, IRS1, KCNIP3, PDE6G, OPRM1, CXCR4, ADIPOR1, OPRD1, SLC9A5
